1-phosphatidylinositol-4,5-bisphosphate 3-kinase activity
Homo sapiens, Gene Ontology annotations

Catalysis of the reaction: a 1-phosphatidyl-1D-myo-inositol 4,5-bisphosphate + ATP = a 1-phosphatidyl-1D-myo-inositol 3,4,5-trisphosphate + ADP + H+.

Identifier: GO:0046934
Synonyms: phosphatidylinositol-4,5-bisphosphate 3-kinase activity
Parent terms: is a phosphatidylinositol kinase activity
Aspect: molecular function
Evidence codes: EXP inferred from experiment; IBA biological aspect of ancestor; IDA direct assay; IEA electronic annotation; ISS sequence or structural similarity; TAS traceable author statement

Genes annotated directly (7):
- PIK3CG (phosphatidylinositol-4,5-bisphosphate 3-kinase catalytic subunit gamma): enables, IDA PMID:12502714; IDA PMID:15135396; IDA PMID:16123124; EXP PMID:31554793; 2 more
- PIK3CD (phosphatidylinositol-4,5-bisphosphate 3-kinase catalytic subunit delta): enables, TAS; IEA
- PIK3CB (phosphatidylinositol-4,5-bisphosphate 3-kinase catalytic subunit beta): enables, IDA PMID:12502714; TAS; IEA
- IPMK (inositol polyphosphate multikinase): enables, IEA; ISS
- PIK3R6 (phosphoinositide-3-kinase regulatory subunit 6): contributes to, ISS; IEA
- PIK3C2A (phosphatidylinositol-4-phosphate 3-kinase catalytic subunit type 2 alpha): enables, IDA PMID:11239472; IDA PMID:9337861; IEA
- PIK3CA (phosphatidylinositol-4,5-bisphosphate 3-kinase catalytic subunit alpha): enables, IDA (part of positive regulation of protein localization to membrane; has output 1-phosphatidyl-1D-myo-inositol 3,4,5-trisphosphate(7-)) PMID:28676499; TAS; IEA; IBA
